Gene list: Abnormal Vertebral Transverse Process Morphology MP:0004600
Species: Mus musculus
Database: Enrichr library MGI Mammalian Phenotype Level 4 2024
Set type: genes associated with a phenotype
Resource: http://www.informatics.jax.org/

Genes (11):
Cilk1, Foxc1, Hoxd10, Mecom, Mesp2, Rpl38, Rps7, Spry2, Stard5, Tbx6, Wbp11
